Bart-Pumphrey syndrome
Homo sapiens, GenCC gene-disease validity submissions

Identifier: MONDO:0007866

Genes (1):
- GJB2 (gap junction protein beta 2): strong (autosomal dominant, Genomics England PanelApp); strong (autosomal dominant, Labcorp Genetics (formerly Invitae)) PMID:10369869 PMID:10633135; definitive (autosomal dominant, G2P) PMID:15482471 PMID:15952212; supportive (autosomal dominant, Orphanet) PMID:15482471 PMID:15952212
